Organism: Homo sapiens
Source: Probes & Drugs

Targets (4):
- KIT (KIT proto-oncogene, receptor tyrosine kinase): biochemical pActivity 7.79
- FLT4 (fms related receptor tyrosine kinase 4): biochemical pActivity 7.17
- FLT3 (fms related receptor tyrosine kinase 3): biochemical pActivity 9.1
- KDR (kinase insert domain receptor): biochemical pActivity 7.5

Compound: PD083741
